# Valence-Farazi cerebellar ataxia syndrome

Organism: Xenopus tropicalis
Source: Alliance of Genome Resources disease annotations
Evidence codes: IEA electronic annotation

An autosomal recessive cerebellar ataxia characterized by hypotonia, delayed motor development with mildly delayed walking, ataxic gait, clumsiness, and cerebellar hypoplasia or dysplasia on brain imaging that has material basis in homozygous mutation in the SKOR2 gene on chromosome 18q21.

Associated genes (1):
- skor2 (SKI family transcriptional corepressor 2): implicated via orthology, IEA based on SKOR2 (Hsa)

Identifier: DOID:0070721
Synonyms: VAFCAS
Parent terms: is a autosomal recessive cerebellar ataxia
